Disease: Baraitser-Winter syndrome 2
Species: Mus musculus
Database: Alliance of Genome Resources disease annotations
Description: A Baraitser-Winter syndrome that has material basis in heterozygous mutation in the ACTG1 gene on chromosome 17q25.
Identifier: DOID:0081113
Synonyms: BRWS2
Parent terms: is a autosomal dominant disease; is a Baraitser-Winter syndrome
Evidence codes: IEA electronic annotation

Associated genes (1):
- Actg1 (actin, gamma, cytoplasmic 1): implicated via orthology, IEA based on ACTG1 (Hsa)
